Disease: ataxia-oculomotor apraxia 4
Species: Saccharomyces cerevisiae S288C
Database: Alliance of Genome Resources disease annotations
Description: An autosomal recessive cerebellar ataxia that is characterized by onset of dystonia and ataxia in the first decade and that has material basis in homozygous or compound heterozygous mutation in the PNKP gene on chromosome 19q13.
Identifier: DOID:0081383
Synonyms: AOA4; ataxia-oculomotor apraxia type 4; ataxia with oculomotor apraxia type 4
Parent terms: is a autosomal recessive cerebellar ataxia; is a apraxia; is a ataxia telangiectasia; is a Hereditary Eye Diseases
Evidence codes: IEA electronic annotation

Associated genes (1):
- TPP1 (polynucleotide 3'-phosphatase): implicated via orthology, IEA based on PNKP (Dme), PNKP (Hsa)
